HCC1395
Homo sapiens, Harmonizome dataset CCLE Cell Line Gene Expression Profiles

Set type: cell line
Association: gene-cell line associations by differential expression of gene across cell lines
Measurement: gene expression by microarray

High expression (244):
ACTR3B, NCAPG2, NDUFB7, DNAJC4, COPS8, CYP39A1, LAGE3, PSMD1, LOC100506895, IFT27, SYCE2, COX8A, MUS81, UBE3C, CEP20, LOC100507316, FAU, LMF2, LRAT, C1RL-AS1, LOC100507642, LOC81691, PPP1R7, ZFPL1, C1S,
GPR137, BMS1, FOXRED2, STYXL1, BANF1, CDPF1, ITPK1-AS1, CNOT4, HJURP, ZNF212, TTC23, FBXO2, MIR497HG, RTCB, TFIP11, FTH1, DRG1, ZC3H3, AMZ2, LOC100506713, C1R, CHPF2, EEF1D, CDKN3, ASMTL,
MYLK-AS1, ATP2B2, KRT6B, KRT75, PITPNB, UBE2H, PTGFR, PHF1, GOPC, BRINP2, SART1, TXN2, CENPE, SCO2, PARN, SHISAL1, ADAM12, SS18, SMAD7, ZCWPW1, PPP6R2, MAP3K6, MKRN1, POLR2G, RGMA,
FMC1, OLFML2B, CSGALNACT2, ATL3, TRIP12, PCDHB14, IL17RC, SLC25A5-AS1, SPECC1L, NKX2-5, DRAP1, ZC3H14, PGLS, ARL2, LOC100506922, TOX4, RBM42, PAPSS1, GDF5, CDK5RAP2, ABCF2, SENP8, BCL7C, PATL1, SEPTIN2,
NRBP2, INCENP, SNED1, FRMD7, FASTK, PPP3CA-DT, PID1, MPV17L2, CENPN, RBFOX2, GDE1, LIN37, NXF1, SEZ6L2, GNL1, TSPO, TRAIP, ASPSCR1, MECR, COQ7, KIAA0586, RCCD1, BGN, GCC1, FBXO32,
OTUB2, ANAPC11, ABCA4, TEKT3, DDX24, NUDT22, ATP6V0D2, SRD5A1, KLF11, ASCC2, PPP3CA, CDCA5, HMGXB4, MGP, LARP6, VEGFB, ECM2, CSNK1D, KRTAP4-7, HDLBP, DNASE2, RASD2, GOLGA5, ZNHIT1, DEF8,
SETD3, PPP4R4, COX8C, ACTG2, ZNF746, ZNF436-AS1, SECTM1, TBC1D10A, TXNL1, LOC100507547, SNU13, SLC2A4RG, UQCR10, HEXA, CYP27C1, SHARPIN, RBM23, VIPAS39, CDK5, PAX7, FKBP6, NDUFA13, QRFPR, NDE1, INO80E,
KLHDC10, ANAPC13, INSIG1, GSTZ1, TNIP3, TMEM258, MED27, TAF6, EZH2, HGS, KASH5, SH2B1, LOH12CR2, CARD10, PDLIM5, SMURF1, EIF3D, PLK1, MOSPD3, TOM1, COPE, PES1, FAM111A, WDR45B, NOM1,
NDUFB2, PHKG2, PCDHB10, KRT14, IRX1, LOC286177, UBE2K, DLGAP5, KLHL26, COX4I1, CFAP58, PRDX5, LINC00472, PCDH15, PRC1, DPT, AKAP8L, SPART-AS1, SLC6A6, AKR1C2, TPGS2, KIF23, PARP3, MTMR3, CCN4,
VEGFA, GET3, CTBS, CTU2, PCOLCE2, C8orf33, CEBPB, ZFTRAF1, LOC100128993, SLC10A3, LOC401052, PPP2R5D, COMMD4, PTPN12, KCNB1, MVD, NENF, MAFG, TTC8

Low expression (272):
CAND1, TIMM10B, PCGF3, ACAP2, SLC35F5, COMMD9, ARFIP2, ACTR3, PREP, CLDN16, RNF168, DIAPH3, HSD17B4, GNPAT, LOC148709, PEX12, CNDP2, ALKBH8, SLC35A1, NCBP2, GCC2, C11orf40, LOC253573, CACNG3, MRPS9,
RUBCN, LOC100288637, TDRD3, RPS6KB1, DNHD1, FBXO45, HACE1, SNX14, UBXN7, PAK2, LRRC40, SRSF11, APOOL, PPP1R2, RANBP2, TMEM68, HEATR5B, ADD1, ZNF513, TMEM41A, MANEA, LOC100506497, TRIM68, CSN2, CCNDBP1,
SLC22A6, ATG9B, PDCD10, NLRP6, DKK2, MED12, SPATA25, C19orf25, LOC100507534, TSLIG2, BRWD3, BLOC1S4, POLR1B, DCDC2, AKAP19, TADA2B, EPHA10, MTDH, NWD2, CAMK4, DYRK1A, ARHGAP19-SLIT1, IGSF22, CTBP1, LOC100506827,
FYTTD1, LOC100129917, TUSC7, NDUFAF7, TEX13A, RIBC1, OTX2-AS1, MIR99AHG, CHMP5, TNK2, KPNA1, UNC119B, STX18, CCDC106, SPPL2C, MLANA, SLC27A5, GRM5, COX6A2, C6orf163, PLD4, PF4, LSG1, KPLCE, GTF3C3,
CTDSP2, SCRN1, GXYLT1, TMC8, DHRS13, CFAP91, SPATA4, PAGE4, GAK, PTEN, CEP162, EYA2, SENP5, NELFA, TM2D1, TRBV24-1, UFL1, SYNCRIP, ARHGEF26-AS1, OTULINL, WFIKKN1, MMP26, IDI2, PRTN3, SEC62,
LGR5, LOC100507506, LRPAP1, RABGGTB, ZNF385C, NPEPPS, SLC22A8, TRMT6, CTDP1, TTL, IVD, FOXR1, CD244, MED13, MC5R, FLJ22184, STK32B, DPYS, BEST4, CFAP298, IL2RA, H3-4, TCTN2, IRX4, ATP13A3,
PYM1, WSCD2, ZKSCAN4, LOC646214, GOLPH3L, LOC100128374, MCHR2, ZNF292, TGFBRAP1, IKZF4, CNOT2, METTL26, SPSB1, HLA-DQA1, CNMD, LDHAL6A, SLC5A10, PSKH2, POMGNT2, ARL5A, STARD8, SPTSSB, GSTM4, ZBTB40, FPGT,
TAFA1, PHKA1, MAEA, CYTL1, SLC25A3, PMCHL2, KLF15, HELZ, GRIN3A, GLCCI1, CPOX, LY86, ARPP19, KPNA3, BMX, AKNAD1, TTBK1, DOK3, HTR2A, PUM2, LOC340107, CCDC43, FDX1, ESAM, BIRC6,
SCGB1A1, LCP2, OR10A5, AVIL, ACSS3, ARHGAP12, SVOP, PPM1D, NUDT10, IGF2-AS, CACNA1D, OMG, CALCR, MMUT, ZNF79, POFUT3, ADAM23, LOC646268, MGC16025, XXYLT1, LIX1, CLDN5, UBXN4, SRGAP3-AS2, SLC75A1,
SPACA7, NME3, SREK1IP1, DNAI4, FST, PARD3B, DLG1, DMXL1, NMUR2, TMEM128, PIK3C2G, KIAA0232, VWF, RETN, ZCCHC13, MGST2, AOAH, GPRASP3, ZNF721, FRAT1, CDS2, FMN2, DNAAF11, C3orf49, ZXDC,
POPDC2, C20orf203, NKPD1, LCT, LOC400794, WDR93, THBS4, EIF4G1, FFAR1, CERT1, MYL1, VPS11, LYPLA1, WIPF3, PPM1B, HOATZ, CAB39L, EDARADD, TAS2R1, SARNP, LMOD2, RUVBL2
